Organism: Homo sapiens
Source: Probes & Drugs

Targets (4):
- TGM3 (transglutaminase 3): covalent
- TGM1 (transglutaminase 1): biochemical pActivity 4.92
- TGM2 (transglutaminase 2): biochemical pActivity 7.27
- F13A1 (coagulation factor XIII A chain): covalent; biochemical pActivity 6.17

Compound: PD139637
